medium-chain fatty acid transport
Macaca mulatta, Gene Ontology annotations

The directed movement of a medium-chain fatty acid into, out of or within a cell, or between cells, by means of some agent such as a transporter or pore. A medium-chain fatty acid has an aliphatic tail containing 6 to 12 carbons.

Identifier: GO:0001579
Parent terms: is a fatty acid transport
Aspect: biological process
Evidence codes: IBA biological aspect of ancestor

Genes annotated directly (2):
- SLC27A1 (solute carrier family 27 member 1): involved in, IBA
- SLC27A4 (solute carrier family 27 member 4): involved in, IBA
